Regulator: SALL4 (spalt like transcription factor 4)
Species: Homo sapiens
Database: RegNetwork

Targets (7):
ABCA3, CDH1, SALL4, POU5F1, HOXA9, ZEB1, PTEN
